Organism: Mus musculus
Source: Gene Ontology annotations
Aspect: biological process
Evidence codes: IGI genetic interaction; IMP mutant phenotype

Genes annotated directly (3):
- Grhl2 (grainyhead like transcription factor 2): acts upstream of or within, IMP (results in morphogenesis of chorioallantoic placenta) PMID:25758223
- Spint2 (serine protease inhibitor, Kunitz type 2): acts upstream of or within, IGI with St14 PMID:19592578; IMP (occurs in chorioallantoic placenta) PMID:19592578
- St14 (suppression of tumorigenicity 14 (colon carcinoma)): acts upstream of or within, IGI with Spint2 PMID:19592578

GO term: epithelial cell morphogenesis involved in placental branching
The change in form (cell shape and size) that occurs when a trophoblast cell elongates to contribute to the branching of the placenta.
Identifier: GO:0060672
Parent terms: is a epithelial cell morphogenesis; is a embryonic morphogenesis; part of branching involved in labyrinthine layer morphogenesis; part of epithelial cell differentiation involved in embryonic placenta development
